Organism: Homo sapiens
Source: ChEA3 tissue library, skin
Content: genes co-expressed with the factor in samples of this tissue

Co-expressed genes (300):
SSTR1, PPP1R26P1, CITED2, RP11-192H23.4, SAMD11P1, SAPCD2P3, RP11-253M7.3, METTL21A, MT-ND5, CDC42EP3P1, AMDHD1, DCLK2, SLC22A20P, ID1, AC008522.1, C15orf40, MTND4P12, YBX1P4, TUBB3P2, RP11-567G24.1, KRT18P57, CCDC71L, SMAD7, TYRO3P, BBS5,
ZBTB12BP, ADAMTS1, MARCKSL1P1, CTB-75G16.1, RP11-395C17.1, HIC1, FMN2, EXT1, ORC6, FEZ2, RP11-1J11.1, RP13-672B3.5, AMOTL2, RGMB, AK3P5, DENND3, HNRNPRP1, SLC38A9, RP4-756H11.4, TLE4, AC011999.1, RP1-66H9.1, PDE1C, SRGAP1, U2AF1,
SLC25A2, RPS20P31, RP11-239C9.1, RASEF, MAP3K12, RP11-193I22.2, RP11-392O18.2, ABT1P1, CAV3, SGIP1, FLCN, CTD-2522E6.4, CACNA1C, ARHGAP22, MTCYBP18, MS4A4E, RP1-131F15.2, DSEL, PABPC4L, GOSR1, CCN1, SHROOM3, FAM204CP, ABHD17AP3, ZNF746,
PRMT1P1, FGF5, FRMD6, CTC-571O20.1, RP11-39E3.4, SLC25A39P1, DLX2, PCDH18, RBPMS2P1, AHRR, MCCD1, TSSC2, NRG1, RP11-136F16.2, RP11-823P9.3, CRIPTOP6, ID3, AC012362.3, BMPR1AP1, ZFAND5, NUTF2P5, RP11-635N19.2, ZHX3, CHCHD3P2, SOCS5,
RUNX1, VMP1, LMO7, RP11-451F14.1, YPEL4, KCNN2, ST3GAL2, KCTD10, RP11-974F13.5, EID3, FOXL1, PEX26, RP11-397P13.6, MTCYBP3, GPR17, KCNMA1, BRD2, PSG4, SLC2A3P4, ACTG1P3, SYNJ2, TRA2B, MAB21L1, CCDC85A, AC083855.5,
ORAI2, HNRNPMP1, NAV1, RNF115, CDC42EP3, RP11-274J7.3, TERT, KLF6, KLF2, BRD7P4, SLC16A3, SLFNL1, AP1M1, S1PR3, DNMBP, SEBOX, TIPARP, TSPAN5, PGAM1P5, RP11-674I16.1, MESTP1, MYLK, RP11-644F5.10, HECW2, TSPYL4,
MIDN, JRK, MEAK7, PCDH10, ANKLE2, USP53, SDHCP3, USF1P1, CEP295NL, AL136097.1, GJA1P1, NRP1, RILPL2, TRIO, HOXA13, RP11-366I13.3, EIF4BP5, CYCSP40, RP11-383B24.3, PANK2, DPH1, PLEKHO1, SAMD4A, SSH1, OXTR,
RP11-286N22.8, BDNF, RP11-212D19.5, IER5, PBX3, TBX5, FBXL14, PRELID1P3, AEN, NFKBIZ, RP11-56B16.1, SLC7A5P2, SCN8A, GREM1, RPL31P60, RP11-638L3.2, PROSER3, HNRNPA1P49, SCO1, FAM43A, ASPH, RP11-445J14.1, HYPK, TRIM56, AL590235.1,
MTCL2, RP11-575G13.2, MAML2, PSG3, CYP3A5, NR2F2, UTP25, CTD-2228K2.1, PPP1R3C, SOD2P1, HNRNPA1P14, RP11-346C16.2, TRIOBP, PEAK1, ABL2, AP002530.2, CSNK1D, MTCO1P29, DIP2C-AS1, GATD1, WHAMMP3, OPA3, JMJD6, DUSP1, MKX,
POU5F1P4, TRHDE, GATA2, LRRFIP2, ATP8B1, TMPPE, CEP95, GABARAPL1, CDKN1B, FAM86DP, AC010240.2, ERVFRD-1, KRT18P31, CD160, MTCL1, ATOH8, ETF1P2, CRIM1, HECW1, WNT5A, RAB26, HOXA11, WTIP, OR4F15, GRIK2,
RNASE10, NBPF9, AFAP1, NBPF1, SMG1P7, MED17, MACIR, CREB3L2, A1BG, ALDH3B1, DNM1P38, DAGLB, NIBAN3, TGFB1I1, GSG1, RP11-98E6.1, BTBD18, PHLDB1, RP11-109P14.8, DMWD, SLC35E3, TRAM2, ATXN2, AC012513.4, RBPMS,
SEC24D, UAP1L1, RUSC2, PRKCA, GGCX, RPSAP52, ARHGAP17, MED9, C4orf36, HERC4, SMAD3, LRCH3, EML6, RP11-506K19.2, TMPRSS9, EPC1, SPRY4, BCAR1, RAB11FIP5, CLK3, DOCK10, GPN2, RP11-44D5.1, SPRY2, TWIST2

Transcription factor: TBX3 (T-box transcription factor 3)
